GO term: NAD+ catabolic process
Species: Macaca mulatta
Database: Gene Ontology annotations
Description: The chemical reactions and pathways resulting in the breakdown of nicotinamide adenine dinucleotide (NAD+), a coenzyme that interconverts with its reduced form, NADH, in many redox and catabolic reactions.
Identifier: GO:0019677
Synonyms: NAD (oxidized) catabolic process; NAD (oxidized) catabolism; NAD (reduced) catabolic process; NAD (reduced) catabolism; NAD breakdown; NAD catabolic process
Parent terms: is a purine nucleotide catabolic process; is a pyridine nucleotide catabolic process; is a NAD+ metabolic process
Aspect: biological process
Evidence codes: IBA biological aspect of ancestor; IEA electronic annotation

Genes annotated directly (4):
- PARP14 (poly(ADP-ribose) polymerase family member 14): involved in, IEA
- SARM1 (sterile alpha and TIR motif containing 1): involved in, IBA; IEA
- NUDT12 (nudix hydrolase 12): involved in, IBA; IEA
- NNMT (nicotinamide N-methyltransferase): involved in, IEA
